Functional motor deficit
Homo sapiens, Human Phenotype Ontology gene annotations

Identifier: HP:0004302
Synonyms: Functional motor problems
Parent terms: is a Abnormal muscle physiology
Child terms with annotated genes: Frequent falls (149); Easy fatigability (98); Difficulty climbing stairs (75); Difficulty standing (23); Difficulty running (58); Difficulty descending stairs (1)

Genes with this phenotype in their diseases (67):
- AKT3 (AKT serine/threonine kinase 3): Hemimegalencephaly (ORPHA:99802, occasional)
- BAP1 (BRCA1 associated deubiquitinase 1): Meningioma (ORPHA:2495, occasional)
- BRCC3 (BRCA1/BRCA2-containing complex subunit 3): Moyamoya angiopathy-short stature-facial dysmorphism-hypergonadotropic hypogonadism syndrome (ORPHA:280679, frequent)
- SUFU (SUFU negative regulator of hedgehog signaling): Meningioma (ORPHA:2495, occasional)
- GRID2 (glutamate ionotropic receptor delta type subunit 2): Autosomal recessive congenital cerebellar ataxia due to GRID2 deficiency (ORPHA:363432, frequent)
- TBK1 (TANK binding kinase 1): Herpes simplex virus encephalitis (ORPHA:1930, occasional)
- ERCC6 (ERCC excision repair 6, chromatin remodeling factor): Cockayne syndrome type 3 (ORPHA:90324, frequent)
- UNC93B1 (unc-93B1 regulator of TLR signaling): Herpes simplex virus encephalitis (ORPHA:1930, occasional)
- SMC1A (structural maintenance of chromosomes 1A): Atypical Rett syndrome (ORPHA:3095, very frequent)
- PIK3CA (phosphatidylinositol-4,5-bisphosphate 3-kinase catalytic subunit alpha): Meningioma (ORPHA:2495, occasional); Hemimegalencephaly (ORPHA:99802, occasional)
- SMO (smoothened, frizzled class receptor): Meningioma (ORPHA:2495, occasional)
- KCNQ2 (potassium voltage-gated channel subfamily Q member 2): Epilepsy of infancy with migrating focal seizures (ORPHA:293181, very frequent)
- LMNB1 (lamin B1): Adult-onset autosomal dominant leukodystrophy (ORPHA:99027, occasional)
- STXBP2 (syntaxin binding protein 2): Familial hemophagocytic lymphohistiocytosis (ORPHA:540, occasional)
- SCN1A (sodium voltage-gated channel alpha subunit 1): Epilepsy of infancy with migrating focal seizures (ORPHA:293181, very frequent)
- TRAF7 (TNF receptor associated factor 7): Meningioma (ORPHA:2495, occasional)
- ABCD1 (ATP binding cassette subfamily D member 1): Adrenomyeloneuropathy (ORPHA:139399, occasional); X-linked cerebral adrenoleukodystrophy (ORPHA:139396, frequent)
- DLAT (dihydrolipoamide S-acetyltransferase): Pyruvate dehydrogenase E2 deficiency (ORPHA:79244, occasional)
- EXT1 (exostosin glycosyltransferase 1): Multiple osteochondromas (ORPHA:321, frequent)
- UBE3A (ubiquitin protein ligase E3A): Angelman syndrome due to maternal 15q11q13 deletion (ORPHA:98794, frequent)
- GABBR2 (gamma-aminobutyric acid type B receptor subunit 2): Atypical Rett syndrome (ORPHA:3095, very frequent)
- NDUFB11 (NADH:ubiquinone oxidoreductase subunit B11): Microphthalmia with linear skin defects syndrome (ORPHA:2556, occasional)
- SLC25A22 (solute carrier family 25 member 22): Epilepsy of infancy with migrating focal seizures (ORPHA:293181, very frequent)
- HCCS (holocytochrome c synthase): Microphthalmia with linear skin defects syndrome (ORPHA:2556, occasional)
- PDGFB (platelet derived growth factor subunit B): Meningioma (ORPHA:2495, occasional)
- PIGA (phosphatidylinositol glycan anchor biosynthesis class A): Epilepsy of infancy with migrating focal seizures (ORPHA:293181, very frequent)
- TERT (telomerase reverse transcriptase): Meningioma (ORPHA:2495, occasional)
- CDKL5 (cyclin dependent kinase like 5): Atypical Rett syndrome (ORPHA:3095, very frequent)
- AKT1 (AKT serine/threonine kinase 1): Meningioma (ORPHA:2495, occasional)
- NF2 (NF2, moesin-ezrin-radixin like (MERLIN) tumor suppressor): Meningioma (ORPHA:2495, occasional)
- SLC12A5 (solute carrier family 12 member 5): Epilepsy of infancy with migrating focal seizures (ORPHA:293181, very frequent)
- ALAD (aminolevulinate dehydratase): Porphyria due to ALA dehydratase deficiency (ORPHA:100924, occasional)
- PRF1 (perforin 1): Familial hemophagocytic lymphohistiocytosis (ORPHA:540, occasional)
- TLR3 (toll like receptor 3): Herpes simplex virus encephalitis (ORPHA:1930, occasional)
- JPH3 (junctophilin 3): Huntington disease-like 2 (ORPHA:98934, occasional)
- SMARCB1 (SWI/SNF related BAF chromatin remodeling complex subunit B1): Meningioma (ORPHA:2495, occasional)
- MFF (mitochondrial fission factor): MFF-related encephalopathy due to mitochondrial and peroxisomal fission defect (ORPHA:485421, frequent)
- GRM1 (glutamate metabotropic receptor 1): Autosomal recessive congenital cerebellar ataxia due to MGLUR1 deficiency (ORPHA:324262, frequent)
- COX7B (cytochrome c oxidase subunit 7B): Microphthalmia with linear skin defects syndrome (ORPHA:2556, occasional)
- SPAST (spastin): Autosomal dominant spastic paraplegia type 4 (ORPHA:100985, frequent)
- TRAF3 (TNF receptor associated factor 3): Herpes simplex virus encephalitis (ORPHA:1930, occasional)
- SH3TC2 (SH3 domain and tetratricopeptide repeats 2): Charcot-Marie-Tooth disease type 4C (ORPHA:99949, very frequent)
- CCDC88C (coiled-coil and HOOK domain protein 88C): Spinocerebellar ataxia type 40 (ORPHA:423275, frequent)
- GALC (galactosylceramidase): Late-infantile/juvenile Krabbe disease (ORPHA:206443, frequent); Adult Krabbe disease (ORPHA:206448, occasional); Infantile Krabbe disease (ORPHA:206436, very frequent)
- SCN2A (sodium voltage-gated channel alpha subunit 2): Epilepsy of infancy with migrating focal seizures (ORPHA:293181, very frequent)
- MORC2 (MORC family CW-type zinc finger 2): Autosomal dominant Charcot-Marie-Tooth disease type 2Z (ORPHA:466768, frequent)
- NTRK1 (neurotrophic receptor tyrosine kinase 1): Hereditary sensory and autonomic neuropathy type 4 (ORPHA:642, occasional)
- SMARCE1 (SWI/SNF related BAF chromatin remodeling complex subunit E1): Meningioma (ORPHA:2495, occasional)
- PSAP (prosaposin): Infantile Krabbe disease (ORPHA:206436, very frequent)
- PLCB1 (phospholipase C beta 1): Epilepsy of infancy with migrating focal seizures (ORPHA:293181, very frequent)
- NTNG1 (netrin G1): Atypical Rett syndrome (ORPHA:3095, very frequent)
- ASPA (aspartoacylase): Severe Canavan disease (ORPHA:314911, very frequent)
- KCNT1 (potassium sodium-activated channel subfamily T member 1): Epilepsy of infancy with migrating focal seizures (ORPHA:293181, very frequent)
- PLP1 (proteolipid protein 1): Pelizaeus-Merzbacher disease, connatal form (ORPHA:280210, frequent)
- SLC19A3 (solute carrier family 19 member 3): Infantile spasms-psychomotor retardation-progressive brain atrophy-basal ganglia disease syndrome (ORPHA:263410, occasional)
- STX11 (syntaxin 11): Familial hemophagocytic lymphohistiocytosis (ORPHA:540, occasional)
- VPS13A (vacuolar protein sorting 13 homolog A): Choreoacanthocytosis (ORPHA:2388, occasional)
- EXT2 (exostosin glycosyltransferase 2): Multiple osteochondromas (ORPHA:321, frequent)
- SELENOI (selenoprotein I): Autosomal recessive complex spastic paraplegia due to Kennedy pathway dysfunction (ORPHA:506353, occasional)
- OCA2 (OCA2 melanosomal transmembrane protein): Angelman syndrome due to maternal 15q11q13 deletion (ORPHA:98794, frequent)
- ERCC8 (ERCC excision repair 8, CSA ubiquitin ligase complex subunit): Cockayne syndrome type 3 (ORPHA:90324, frequent)
- TBC1D24 (TBC1 domain family member 24): Epilepsy of infancy with migrating focal seizures (ORPHA:293181, very frequent)
- ASAH1 (N-acylsphingosine amidohydrolase 1): Spinal muscular atrophy-progressive myoclonic epilepsy syndrome (ORPHA:2590, very frequent)
- MECP2 (methyl-CpG binding protein 2): Atypical Rett syndrome (ORPHA:3095, very frequent)
- MTOR (mechanistic target of rapamycin kinase): Hemimegalencephaly (ORPHA:99802, occasional)
- UNC13D (unc-13 homolog D): Familial hemophagocytic lymphohistiocytosis (ORPHA:540, occasional)
- TICAM1 (TIR domain containing adaptor molecule 1): Herpes simplex virus encephalitis (ORPHA:1930, occasional)

Further genes annotated to more specific terms (275):
TYMP, HADHA, RYR3, SLC18A3, REEP1, VDR, PRNP, CDH23, CASQ1, GOSR2, MBTPS1, TRIM63, LAMB2, TGFB1, COL13A1, TWNK, BAG3, SELENON, SPTLC1, POMT2, LRRK2, MYORG, BICD2, ARG1, TNNT1,
SGCD, VCP, MPL, SDHAF1, JAK2, AIP, DARS2, GPAA1, DYM, CACNA1A, GDAP2, POPDC3, VMA21, SPR, KBTBD13, AGRN, ATXN7L3, TPM3, PMP22, RTN2, DUX4, DOK7, AGK, POMT1, NARS2,
MPZ, LMNB2, WDR62, POLG, GMPPB, SNUPN, RYR1, CFL2, B4GALNT1, COL6A1, NAA60, PIK3R5, RNU12, KIF1C, MTPAP, DAB1, ADAR, MFN2, DUX4L1, ATP2B3, NFE2L2, ALG14, COL12A1, ARHGEF2, SLC20A2,
CYP2R1, SLC12A6, CYP27B1, FEM1B, TBCE, SYT2, TTN, DMD, SGCG, SDHD, MYOT, RRM2B, BSCL2, HSPB8, CLN8, TMEM126B, POLR3B, WARS2, FKTN, DPAGT1, DNAJB6, VPS13D, ABCC8, XPR1, RNF170,
POMGNT1, MICU1, NTN1, TRU-TCA1-1, PEX16, MAPT, PMP2, GBA1, SFXN4, FAR1, GRIN2A, VWA1, TNPO3, DYSF, PRKAR1A, SPTAN1, MT-ATP6, PPP2R5C, HNRNPK, MTMR14, SMG9, VPS35, RETREG1, MAP3K20, SMCHD1,
TDP2, NDUFA1, PNPLA2, DNM2, POLG2, NUP54, PEX1, NDRG1, GTPBP3, ANO5, CHP1, TCAP, PEX2, ISCU, NUP62, NEB, PFKM, HINT1, SDHA, PLEKHG5, ATP2A1, SCN4A, COQ2, LIPE, HACD1,
ATL1, LRP12, TOR1AIP1, COL6A3, RFC4, ARHGAP19, ITGA7, COL6A2, FBXO38, PHKA1, PLEC, MUSK, SCYL1, KY, SMS, ADSS1, MEGF10, TPM2, MEN1, MIEF2, GIGYF2, RAPSN, RNASEH1, CHRNA1, PANK2,
FHL1, ACTA1, COX18, CHRNE, GLRA1, CHRND, KCNC3, MGME1, GDAP1, FLNC, HSPB3, GPHN, STIM1, DNMT3B, GJB1, SLC25A1, TUBA4A, YARS1, SPEG, ATP6AP2, FKRP, FKBP14, LMNA, DNAL4, OPA1,
PACSIN3, MRE11, GFPT1, MYH7, SCO2, CWF19L1, FRG1, KIF1A, RPL10, SDHB, HADHB, NKX2-1, CHST11, CALR, KCNK3, NEFH, LIG3, TET2, DNA2, DAG1, JAM2, CCDC78, TRMT5, BIN1, SLC34A3,
ARSA, SGCA, REEP2, RRP12, PDGFRB, CAPN3, VAPB, DYNC1H1, JKAMP, NDC1, SURF1, RAD51, TFG, COX20, NFU1, MYPN, POMK, NOL3, PYROXD1, CCN6, SNCA, MYL2, ITPR1, EIF4G1, LAMA2,
FIG4, SLC25A4, PDE10A, PI4KA, ALG2, KICS2, TAF1, COLQ, CMPK2, NEFL, SLC25A42, MT-TE, NUDT2, INPP4A, GAA, CRPPA, GYS1, ADCY5, CHRNB1, FA2H, PHKG1, DCC, DNAJC13, LRIF1, LDHA
